GO term: nuclear ubiquitin ligase complex
Species: Aspergillus nidulans FGSC A4
Database: Gene Ontology annotations
Description: A ubiquitin ligase complex found in the nucleus.
Identifier: GO:0000152
Parent terms: is a ubiquitin ligase complex; is a nuclear protein-containing complex
Child terms with annotated genes: anaphase-promoting complex (16); SUMO-targeted ubiquitin ligase complex (1); nuclear SCF ubiquitin ligase complex (2)
Aspect: cellular component
Evidence codes: IEA electronic annotation

Genes annotated directly (3):
- ANIA_03939 (cullin culC): part of, IEA
- ANIA_10008 (cullin family protein): part of, IEA
- culA (cullin CDC53): part of, IEA

Further genes annotated to more specific terms (19):
- skpA (SCF ubiquitin ligase subunit skpA)
- ANIA_01982 (WD40 repeat domain-containing protein)
- ANIA_02965 (protein cdhA)
- ANIA_10394 (anaphase promoting complex subunit 11)
- ANIA_06905 (putative RING finger domain protein)
- ANIA_00814 (protein cdc20)
- bimA
- bimE
- ANIA_03111 (CDC26 family anaphase-promoting complex subunit)
- ANIA_04735 (putative anaphase-promoting complex subunit Apc5)
- ANIA_06854 (Apc13 domain protein)
- sconB
- ANIA_00905 (putative anaphase-promoting complex component Cut20/Apc4)
- ANIA_08013 (anaphase promoting complex subunit CDC23)
- ANIA_10258 (anaphase promoting complex subunit 2)
- ANIA_00911 (anaphase promoting complex subunit DOC1)
- ANIA_05133 (uncharacterized protein)
- ANIA_10206 (CDC26 family anaphase-promoting complex subunit)
- ANIA_08002 (anaphase promoting complex subunit CDC16)
